# ARHGEF35-AS1

Organism: Homo sapiens
Source: Enrichr library lncHUB lncRNA Co-Expression
Set type: genes whose expression correlates most with the named gene across public RNA-seq samples
Resource: https://amp.pharm.mssm.edu/lnchub/

Genes (100):
- ABHD14B (abhydrolase domain containing 14B)
- ADCY9 (adenylate cyclase 9)
- ADIG (adipogenin)
- AFAP1L2 (actin filament associated protein 1 like 2)
- AFF1 (ALF transcription elongation factor 1)
- AKT2 (AKT serine/threonine kinase 2)
- ARHGEF35 (Rho guanine nucleotide exchange factor 35)
- ARHGEF5 (Rho guanine nucleotide exchange factor 5)
- BBS12 (Bardet-Biedl syndrome 12)
- C16orf46 (chromosome 16 open reading frame 46)
- CAV2 (caveolin 2)
- CITED2 (Cbp/p300 interacting transactivator with ED-rich tail 2)
- CLN5 (CLN5 lysosomal BMP synthase)
- CPQ (carboxypeptidase Q)
- CPVL (carboxypeptidase vitellogenic like)
- CREB3L2 (cAMP responsive element binding protein 3 like 2)
- CRYBG3 (crystallin beta-gamma domain containing 3)
- CTAGE15 (CTAGE family member 15)
- CTAGE4 (CTAGE family member 4)
- CTAGE6 (CTAGE family member 6)
- CTAGE8 (CTAGE family member 8)
- CTAGE9 (CTAGE family member 9)
- DDX31 (DEAD-box helicase 31)
- DIO1 (iodothyronine deiodinase 1)
- DIO2 (iodothyronine deiodinase 2)
- DMRT3 (doublesex and mab-3 related transcription factor 3)
- DNAJC30 (DnaJ heat shock protein family (Hsp40) member C30)
- DRC11 (dynein regulatory complex subunit 11)
- DRC4 (dynein regulatory complex subunit 4)
- DUOX1 (dual oxidase 1)
- DUOXA1 (dual oxidase maturation factor 1)
- EGR2 (early growth response 2)
- FBF1 (Fas binding factor 1)
- FBXO7 (F-box protein 7)
- FOXE1 (forkhead box E1)
- FRMD4B (FERM domain containing 4B)
- GPX3 (glutathione peroxidase 3)
- HHEX (hematopoietically expressed homeobox)
- HIRA (histone cell cycle regulator)
- HSPB2-C11orf52 (HSPB2-C11orf52 readthrough (NMD candidate))
- IFTAP (intraflagellar transport associated protein)
- INPP5J (inositol polyphosphate-5-phosphatase J)
- IPCEF1 (interaction protein for cytohesin exchange factors 1)
- IYD (iodotyrosine deiodinase)
- KCNJ15 (potassium inwardly rectifying channel subfamily J member 15)
- KCNJ16 (potassium inwardly rectifying channel subfamily J member 16)
- LEKR1 (leucine, glutamate and lysine rich 1)
- LIPG (lipase G, endothelial type)
- LNP1 (leukemia NUP98 fusion partner 1)
- LPCAT2 (lysophosphatidylcholine acyltransferase 2)
- LRRC2 (leucine rich repeat containing 2)
- LURAP1 (leucine rich adaptor protein 1)
- MATN2 (matrilin 2)
- MTCH1 (mitochondrial carrier 1)
- MUC15 (mucin 15, cell surface associated)
- NDUFB2 (NADH:ubiquinone oxidoreductase subunit B2)
- NMRK1 (nicotinamide riboside kinase 1)
- NPM2 (nucleophosmin/nucleoplasmin 2)
- NPNT (nephronectin)
- OR2A1 (olfactory receptor family 2 subfamily A member 1)
- OR2A14 (olfactory receptor family 2 subfamily A member 14)
- OR2A25 (olfactory receptor family 2 subfamily A member 25)
- OR2A4 (olfactory receptor family 2 subfamily A member 4)
- OR2A42 (olfactory receptor family 2 subfamily A member 42)
- OR2A7 (olfactory receptor family 2 subfamily A member 7)
- OTOS (otospiralin)
- PAX8 (paired box 8)
- PDE8B (phosphodiesterase 8B)
- PLA2R1 (phospholipase A2 receptor 1)
- PPP1R13B (protein phosphatase 1 regulatory subunit 13B)
- PPP1R14C (protein phosphatase 1 regulatory inhibitor subunit 14C)
- PRKX (protein kinase cAMP-dependent X-linked catalytic subunit)
- RAPGEF3 (Rap guanine nucleotide exchange factor 3)
- RECQL5 (RecQ like helicase 5)
- RILP (Rab interacting lysosomal protein)
- RIOX2 (ribosomal oxygenase 2)
- RSPH6A (radial spoke head 6 homolog A)
- SDC2 (syndecan 2)
- SELENOV (selenoprotein V)
- SLC25A29 (solute carrier family 25 member 29)
- SLC26A4 (solute carrier family 26 member 4)
- SLC26A7 (solute carrier family 26 member 7)
- SORBS2 (sorbin and SH3 domain containing 2)
- SPTLC3 (serine palmitoyltransferase long chain base subunit 3)
- ST3GAL1 (ST3 beta-galactoside alpha-2,3-sialyltransferase 1)
- TBX22 (T-box transcription factor 22)
- TG (thyroglobulin)
- TMED4 (transmembrane p24 trafficking protein 4)
- TNFRSF11B (TNF receptor superfamily member 11b)
- TPMT (thiopurine S-methyltransferase)
- TPO (thyroid peroxidase)
- TRMT9B (tRNA methyltransferase 9B (putative))
- TSHR (thyroid stimulating hormone receptor)
- TXNL1 (thioredoxin like 1)
- WDR72 (WD repeat domain 72)
- WDSUB1 (WD repeat, sterile alpha motif and U-box domain containing 1)
- WSCD2 (WSC domain sialate O sulfotransferase 2)
- ZBED2 (zinc finger BED-type containing 2)
- ZNF19 (zinc finger protein 19)
- ZNF804B (zinc finger protein 804B)
